Organism: Homo sapiens
Source: Orphanet rare diseases and associated genes

Associated genes (1):
- AKT2 (AKT serine/threonine kinase 2): disease-causing germline mutation(s) (gain of function), PMID:21979934 PMID:24285683

Disease: Hypoinsulinemic hypoglycemia and body hemihypertrophy
Hypoinsulinemic hypoglycemia and body hemihypertrophy is a rare, genetic, endocrine disease characterized by neonatal macrosomia, asymmetrical overgrowth (typically manifesting as left-sided hemihypertrophy) and recurrent, severe hypoinsulinemic (or hypoketotic hypo-fatty-acidemic) hypoglycemia in infancy, which results in episodes of reduced consciousness and seizures.
Identifier: ORPHA:293964
Parent terms: is a Overgrowth syndrome; is a Rare genetic endocrine disease; is a Rare endocrine disease
